microRNA set: DCAF10
Species: Homo sapiens
Database: miEAA, NPInter mature

microRNAs (29):
- hsa-miR-455-3p
- hsa-miR-363-3p
- hsa-miR-218-1-3p
- hsa-miR-93-3p
- hsa-miR-375-3p
- hsa-miR-367-3p
- hsa-miR-29b-2-5p
- hsa-miR-4325
- hsa-miR-106a-3p
- hsa-miR-32-3p
- hsa-miR-433-3p
- hsa-miR-3119
- hsa-miR-526b-3p
- hsa-miR-106b-3p
- hsa-miR-20b-3p
- hsa-miR-432-3p
- hsa-miR-6835-3p
- hsa-miR-590-3p
- hsa-miR-92b-3p
- hsa-miR-645
- hsa-miR-1283
- hsa-miR-519d-3p
- hsa-miR-153-3p
- hsa-miR-328-3p
- hsa-miR-92a-1-5p
- hsa-miR-25-3p
- hsa-miR-29a-5p
- hsa-miR-26b-3p
- hsa-miR-1827
